Phenotype: submucous cleft palate
Species: Mus musculus
Database: Mouse Genome Informatics, Mammalian Phenotype annotations of single-gene genotypes
Description: a cleft of the palate with cardinal signs including a bifid uvula, a V-shaped notch at the back of the hard palate, and/or a translucent line in the midline of the soft palate and a short palate
Identifier: MP:0011615
Synonyms: SMCP; submucosal cleft palate
Parent terms: is a cleft secondary palate

Genes whose perturbation gives this phenotype (3):
- Hyal2 (hyaluronoglucosaminidase 2): Hyal2<tm1.1Bfla>/Hyal2<tm1.1Bfla> PMID:28081210; Hyal2<tm1.1Bfla>/Hyal2<+> PMID:28081210
- Prdm16 (PR domain containing 16): Prdm16<csp1>/Prdm16<csp1> PMID:20007998
- Tbx1 (T-box 1): Tbx1<tm1.1Dsr>/Tbx1<tm1.1Dsr> PMID:22371266
